GO term: regulation of B cell activation
Species: Bos taurus
Database: Gene Ontology annotations
Description: Any process that modulates the frequency, rate or extent of B cell activation.
Identifier: GO:0050864
Synonyms: regulation of B lymphocyte activation; regulation of B-cell activation; regulation of B-lymphocyte activation
Parent terms: is a regulation of lymphocyte activation
Regulates: regulates B cell activation
Child terms with annotated genes: regulation of B cell proliferation (27); regulation of isotype switching (16); regulation of B cell differentiation (15); negative regulation of B cell activation (11); positive regulation of B cell activation (43)
Aspect: biological process
Evidence codes: IBA biological aspect of ancestor; IEA electronic annotation

Genes annotated directly (1):
- PPP2R3C (protein phosphatase 2 regulatory subunit B''gamma): involved in, IBA

Genes annotated directly: involved in, IEA (5):
- BTK (Bruton tyrosine kinase)
- CD19 (CD19 molecule)
- FCRL3 (Fc receptor like 3)
- IL10 (interleukin 10)
- THEMIS2 (thymocyte selection associated family member 2)

Further genes annotated to more specific terms (58):
- TNFSF13 (TNF superfamily member 13)
- MSH2 (mutS homolog 2)
- IL7 (interleukin 7)
- SLC15A4 (solute carrier family 15 member 4)
- ZFP36L2 (ZFP36 ring finger protein like 2)
- CD27 (CD27 molecule)
- TNFRSF21 (TNF receptor superfamily member 21)
- KMT5C (lysine methyltransferase 5C)
- TNFAIP3 (TNF alpha induced protein 3)
- RIF1 (replication timing regulatory factor 1)
- IL6 (interleukin 6)
- BCL6 (BCL6 transcription repressor)
- KMT5B (lysine methyltransferase 5B)
- VAV3 (vav guanine nucleotide exchange factor 3)
- MMP14 (matrix metallopeptidase 14)
- IFNG (interferon gamma)
- MAD2L2 (mitotic arrest deficient 2 like 2)
- CD74 (CD74 molecule)
- LAPTM5 (lysosomal protein transmembrane 5)
- NFAM1 (NFAT activating protein with ITAM motif 1)
- NOD2 (nucleotide binding oligomerization domain containing 2)
- SASH3 (SAM and SH3 domain containing 3)
- BANK1 (B cell scaffold protein with ankyrin repeats 1)
- SUPT6H (SPT6 homolog, histone chaperone and transcription elongation factor)
- SH3KBP1 (SH3 domain containing kinase binding protein 1)
- NCKAP1L (NCK associated protein 1 like)
- FOXJ1 (forkhead box J1)
- DDRGK1 (DDRGK domain containing 1)
- IKZF3 (IKAROS family zinc finger 3)
- RC3H1 (ring finger and CCCH-type domains 1)
- BMI1 (BMI1 proto-oncogene, polycomb ring finger)
- IL4 (interleukin 4)
- SYK (spleen associated tyrosine kinase)
- IRS2 (insulin receptor substrate 2)
- GPR183 (G protein-coupled receptor 183)
- HMCES (5-hydroxymethylcytosine binding, ES cell specific)
- TYROBP (transmembrane immune signaling adaptor TYROBP)
- TNFRSF13C (TNF receptor superfamily member 13C)
- STAT5A (signal transducer and activator of transcription 5A)
- SHLD1 (shieldin complex subunit 1)
- TNIP2 (TNFAIP3 interacting protein 2)
- PCID2 (PCI domain containing 2)
- PMS2 (PMS1 homolog 2, mismatch repair system component)
- CD320 (CD320 molecule)
- PTPRC (protein tyrosine phosphatase receptor type C)
- CD81 (CD81 molecule)
- MEF2C (myocyte enhancer factor 2C)
- MZB1 (marginal zone B and B1 cell specific protein)
- TFRC (transferrin receptor)
- HMCN2 (hemicentin 2)
- STAT5B (signal transducer and activator of transcription 5B)
- CTLA4 (cytotoxic T-lymphocyte associated protein 4)
- A0AAF6ZDH4
- XBP1 (X-box binding protein 1)
- TP53BP1 (tumor protein p53 binding protein 1)
- TLR9 (toll like receptor 9)
- EPHB2 (EPH receptor B2)
- TGFB1 (transforming growth factor beta 1)
